Organism: Sus scrofa
Source: Gene Ontology annotations
Aspect: biological process
Evidence codes: IBA biological aspect of ancestor; IEA electronic annotation; ISS sequence or structural similarity

Genes annotated directly (5):
- ABCC2 (ATP binding cassette subfamily C member 2): involved in, IEA
- BLVRA (biliverdin reductase A): involved in, IEA
- BLVRB (biliverdin reductase B): involved in, IEA
- HMOX1: involved in, IBA; IEA; ISS
- HMOX2: involved in, IBA

GO term: heme catabolic process
The chemical reactions and pathways resulting in the breakdown of heme, any compound of iron complexed in a porphyrin (tetrapyrrole) ring.
Identifier: GO:0042167
Synonyms: haem catabolic process; haem catabolism; heme breakdown; heme catabolism; heme degradation
Parent terms: is a porphyrin-containing compound catabolic process; is a heme metabolic process; is a pigment catabolic process
